Gene list: sialolithiasis
Species: Homo sapiens
Database: Harmonizome dataset DISEASES Text-mining Gene-Disease Association Evidence Scores
Set type: disease
Association: gene-disease associations from automated text-mining of biomedical literature
Measurement: association by text-mining

Genes (19):
TRPC3, HAVCR1, CFP, TIMP3, GZMB, CASR, LCK, ZNF135, CCN2, ITGA2, SPP1, CD38, PRTN3, FASLG, MGAM, NOTCH1, ADRA1D, HLA-E, HBA1
